oligosaccharyl transferase activity
Rattus norvegicus, Gene Ontology annotations

Catalysis of the transfer of a oligosaccharyl group to an acceptor molecule, typically another carbohydrate or a lipid.

Identifier: GO:0004576
Synonyms: oligosaccharide transferase activity
Parent terms: is a hexosyltransferase activity
Child terms with annotated genes: dolichyl-diphosphooligosaccharide-protein glycotransferase activity (2)
Aspect: molecular function
Evidence codes: IEA electronic annotation

Genes annotated directly (2):
- Stt3a (STT3 oligosaccharyltransferase complex catalytic subunit A): enables, IEA
- Stt3b (STT3 oligosaccharyltransferase complex catalytic subunit B): enables, IEA
